# M2 macrophage, Renal glomerulus

Organism: Mus musculus
Source: CellMarker 2.0
Tissue: Renal glomerulus
Condition: normal

Marker genes (1):
- Cd36 (CD36 molecule): experiment (PMID 34968552)

Cell Ontology: CL:0000890
Papers: Molecular insights into the early stage of glomerular injury in IgA nephropathy using single-cell RNA sequencing. Kidney international 2021 (PMID 34968552)
